ZBTB39 (zinc finger and BTB domain containing 39)
Homo sapiens, ChEA3 tissue library, brain

Content: genes co-expressed with the factor in samples of this tissue

Co-expressed genes (300):
RP1-305G21.1 NKX2-6 GJE1 IGF2BP1 SMARCC1 PRKDC PRTG IGDCC3 RPLP0 TRIM71 SDR9C7 HNRNPA1 CD24 ATP5MGP6 RPS13 PABPC1 ZNF736P7Y NPM1 MRPS11P1 YBX1 RPL5 NONO ODC1 TCF3 UBE2R2
PTPN2P1 SOX3 RPL18A RPSA TSPAN18 LIN28B EIF4A1 ILF3 RPL30 HNRNPC NMNAT1P5 HSPD1 HNRNPAB SMARCD1 HNRNPA2B1 RPS25 MDK RACK1 NUCLEOLIN RPL4 TEAD2 RPS3 PTBP1 RPL10A HMGN1
KDM1A SALL4 LIG1 SERBP1 RPL19 CTB-63M22.1 SDK2 RPL35 OR6P1 RPL36 DTX4 ACVR2B CHD4 ANAPC10P1 CSE1L NASP RPL12 CNOT1 RPS27 CBX1 H3-3A PRMT1 NES MS4A1 CHD7
MSI1 HOXB3 LMNB1 RP11-158C21.2 RPS5 DEK SEPHS1 SLC16A1 RPL6 EEF1A1 SMAD5 RPS23 GREB1L LAPTM4B RPL17 RP11-748L13.2 ZNF462 RPS17 C1QBPP1 GREB1 RCN1 SFPQ IGF2BP2 RPL7A NR6A1
RPL14 KHDRBS1 EIF3L IGF2BP3 RCC2 RP11-753E22.3 GATAD2A PAICS MEX3A GSTA10P CCNA2 SFRP2 ZNF90 RPL32 ZNF239 RPS2 IPO5 FUS TRIM24 JPT2 JPT1 HNRNPD APEX1 PA2G4 RPL22
RPS20 RPS18 TMEM97 GINS2 MACROH2A2 RP5-1155K23.4 CENPV CRABP2 HMGA1 RPL24 OR11M1P HNRNPM RANBP1 RAN RPS21 MAPRE1 SSRP1 LRRC42 RPL13A RPL11 RPL18 DHFR LIN28A ZNF778 DHX9
FZD2 RP11-864N7.2 SOX2 EIF3F RPL13 RP11-476J6.1 RPL35A TMEM258 NACA RPL27 YIPF2 AC090498.1 MYCL RPS16 POU3F2 ABRACL RPS24 SPMIP9 IRX3 NAP1L1 XRCC5 RPL28 NIP7 RPL10 PGD
EIF3H HDAC2 PHB2 FBL RP11-691N7.6 DRAXIN MYCN TMPO AC006386.1 AC012005.1 PARD3 ZNF681 SF3A3 VEZF1 SELENOH HNRNPH3 CDCA5 BTF3 RBM3 RSL1D1 AC016739.2 RBMX LRRC75A LRRN1 FZD7
CCT6A SMO KPNA1 RCOR2 CBX2 FADS1 SKP2 EZH2 ARIH2P1 CEMIP2 NME2 RPL23A RPL12P38 SINHCAF LSM2 FAM110A IGFBPL1 HNRNPU CCNB1IP1 RPL26 ZNF618 RPS12 RPL3 UBA52 ZNF20
RP1-154J13.3 RPL37A CIAO2A RPS7 EEF1B2 YAP1 PAK2 MCM4 RP11-302I18.1 RPS8 NOP53 FANCI RPL38 POU2F1 CENPH RPLP0P2 STK26 KIAA0586 EPHB2 VANGL2 AHCY RTRAF SMARCA4 SSB HES5
RBM15B CBX5 RPS15 HMGB3 OR13H1 LBR MTRF1L RPL8 CYB561A3 NDNF NSD2 PDPN HELLS EWSR1 SLC25A3 MIDN PFAS SNRPA ILF2 ADH5 RPL37 RPL9P8 DNMT1 RPS29 RPS15A
MTA1 HNRNPR AEN RPS6 NDUFS6 UHRF1 RPS26 HAUS1 AC010970.2 CD276 CHEK1 RP11-452G18.2 NF1P7 CECR2 LSM4 RP11-36C20.1 PNN SUMO2 RP11-241J12.1 ERH RPLP2 GLI2 DTYMK SNRPC MARCKSL1
